# CEDNIK syndrome

Organism: Rattus norvegicus
Source: Rat Genome Database disease ontology annotations
Evidence codes: ISO sequence orthology; ISS sequence or structural similarity

A syndrome that has material basis in homozygous mutation in the SNAP29 gene and characterized by a unique constellation of clinical manifestations including microcephaly, severe neurologic impairment, psychomotor retardation, failure to thrive, facial dysmoprhism, palmoplantar keratoderma and late-onset ichthyosis.

Genes annotated directly (2):
- Snap29 (synaptosome associated protein 29): ISO from CTD; ISO from OMIM; ISO from ClinVar PMID:15968592; 1 more
- Tuba8 (tubulin, alpha 8): ISO from ClinVar PMID:18414213

Identifier: DOID:0060337
Synonyms: cerebral dysgenesis, neuropathy, ichthyosis and keratoderma syndrome; cerebral dysgenesis, neuropathy, ichthyosis, and palmoplantar keratoderma syndrome
Parent terms: is a autosomal recessive disease; is a palmoplantar keratosis; is a Neurocutaneous Syndromes
